Organism: Mus musculus
Source: MSigDB 2026.2.Mm, Mammalian Phenotype Ontology

Members (46):
- Apaf1 (apoptotic peptidase activating factor 1)
- Camsap3 (calmodulin regulated spectrin-associated protein family, member 3)
- Crim1 (cysteine rich transmembrane BMP regulator 1)
- Cryaa (crystallin, alpha A)
- Cryab (crystallin, alpha B)
- Cryba1 (crystallin, beta A1)
- Cryba2 (crystallin, beta A2)
- Crybb2 (crystallin, beta B2)
- Crygc (crystallin, gamma C)
- Crygd (crystallin, gamma D)
- Cryge (crystallin, gamma E)
- Ercc2 (excision repair cross-complementing rodent repair deficiency, complementation group 2)
- Fgf9 (fibroblast growth factor 9)
- Fign (fidgetin)
- Foxc1 (forkhead box C1)
- Foxe3 (forkhead box E3)
- Gas1 (growth arrest specific 1)
- Gja8 (gap junction protein, alpha 8)
- Gje1 (gap junction protein, epsilon 1)
- Hip1 (huntingtin interacting protein 1)
- Hsf4 (heat shock transcription factor 4)
- Jag1 (jagged 1)
- Lgr4 (leucine-rich repeat-containing G protein-coupled receptor 4)
- Lim2 (lens intrinsic membrane protein 2)
- Lss (lanosterol synthase)
- Maf (MAF bZIP transcription factor)
- Meis1 (Meis homeobox 1)
- Mip (major intrinsic protein of lens fiber)
- Msx2 (msh homeobox 2)
- Ncoa6 (nuclear receptor coactivator 6)
- Nectin3 (nectin cell adhesion molecule 3)
- Pax6 (paired box 6)
- Pknox1 (Pbx/knotted 1 homeobox)
- Pou2f1 (POU domain, class 2, transcription factor 1)
- Pxdn (peroxidasin)
- Pygo2 (pygopus 2)
- Rax (retina and anterior neural fold homeobox)
- Rdh10 (retinol dehydrogenase 10 (all-trans))
- Sipa1l3 (signal-induced proliferation-associated 1 like 3)
- Sox1 (SRY (sex determining region Y)-box 1)
- Spns2 (SPNS lysolipid transporter 2, sphingosine-1-phosphate)
- Tbc1d20 (TBC1 domain family, member 20)
- Tbc1d32 (TBC1 domain family, member 32)
- Tfap2a (transcription factor AP-2, alpha)
- Trpm3 (transient receptor potential cation channel, subfamily M, member 3)
- Vsx2 (visual system homeobox 2)

Gene list: MP_SMALL_LENS
reduced size of the transparent structure of the eye responsible for focusing light rays
Exact source: MP:0001306
